Organism: Homo sapiens
Source: Enrichr library BioPlex 2017
Set type: proteins that physically interact with the named protein or belong to its complex
Resource: http://bioplex.hms.harvard.edu/

Genes (30):
- ZNF81 (zinc finger protein 81)
- LRIF1 (ligand dependent nuclear receptor interacting factor 1)
- ZNF219 (zinc finger protein 219)
- ASMTL (acetylserotonin O-methyltransferase like)
- ZNF106 (zinc finger protein 106)
- KLHL41 (kelch like family member 41)
- SLAIN1 (SLAIN family member 1)
- PER1 (period circadian regulator 1)
- TBC1D2B (TBC1 domain family member 2B)
- CBX4 (chromobox 4)
- ZBTB5 (zinc finger and BTB domain containing 5)
- SPAG9 (sperm associated antigen 9)
- CKAP5 (cytoskeleton associated protein 5)
- TYW1 (tRNA-yW synthesizing protein 1 homolog)
- PUSL1 (pseudouridine synthase like 1)
- MCM10 (minichromosome maintenance 10 replication initiation factor)
- PPHLN1 (periphilin 1)
- GNL1 (G protein nucleolar 1)
- ABLIM1 (actin binding LIM protein 1)
- TASOR (transcription activation suppressor)
- PKP2 (plakophilin 2)
- CEP85L (centrosomal protein 85L)
- DUSP11 (dual specificity phosphatase 11)
- ZNF746 (zinc finger protein 746)
- MCM8 (minichromosome maintenance 8 homologous recombination repair factor)
- KIF2C (kinesin family member 2C)
- NFRKB (nuclear factor related to kappaB binding protein)
- ZNF92 (zinc finger protein 92)
- MGA (MAX dimerization protein MGA)
- PML (PML nuclear body scaffold)

Set: KBTBD5
